Organism: Homo sapiens
Source: Gene Ontology annotations
Aspect: biological process
Evidence codes: IEA electronic annotation; ISS sequence or structural similarity

Genes annotated directly (2):
- CTNNB1 (catenin beta 1): involved in, ISS; IEA
- FZD3 (frizzled class receptor 3): involved in, ISS; IEA

GO term: negative regulation of mitotic cell cycle, embryonic
Any process that stops, prevents or reduces the rate or extent of progression through the embryonic mitotic cell cycle.
Identifier: GO:0045976
Synonyms: down regulation of progression through embryonic mitotic cell cycle; down-regulation of progression through embryonic mitotic cell cycle; downregulation of progression through embryonic mitotic cell cycle; negative regulation of embryonic mitotic cell cycle; negative regulation of embryonic mitotic cell cycle progression; negative regulation of progression through embryonic mitotic cell cycle
Parent terms: is a regulation of mitotic cell cycle, embryonic; is a negative regulation of mitotic cell cycle
Regulates: negatively regulates mitotic cell cycle, embryonic
